# Liddle Syndrome 3

Organism: Homo sapiens
Source: Rat Genome Database disease ontology annotations
Evidence codes: IAGP association of genotype and phenotype

Genes annotated directly (1):
- SCNN1A (sodium channel epithelial 1 subunit alpha): IAGP from ClinVar; IAGP from OMIM; IAGP from ClinVar PMID:10403853; 2 more

Identifier: DOID:9009241
Synonyms: LIDLS3
Parent terms: is a Liddle syndrome
